# endoplasmic reticulum tubular network

Organism: Homo sapiens
Source: Harmonizome dataset GO Cellular Component Annotations 2023
Set type: cellular component
Association: gene-cellular component associations from curated gene annotations
Measurement: association by literature curation

An endoplasmic reticulum part that comprises the membranes with high curvature in cross-section. (Gene Ontology, GO_0071782)

Genes (27):
STIMATE RAB3GAP1 LNPK PARP6 C2CD2L RTN4 REEP3 REEP2 ARV1 PARP8 REEP5 RNF41 ATL1 RAB18 REEP1 ATL2 STIM1 ARL6IP1 ASPH ATL3 RETREG3 KPNB1 EMD PARP16 REEP4
ZFYVE27 RAB10

Link: http://amigo.geneontology.org/amigo/term/GO:0071782
